GO term: Golgi cis cisterna membrane
Species: Mus musculus
Database: Gene Ontology annotations
Description: The lipid bilayer surrounding any of the thin, flattened compartments that form the cis portion of the Golgi complex.
Identifier: GO:1990674
Synonyms: cis-Golgi cisterna membrane; Golgi apparatus cis cisterna membrane
Parent terms: is a Golgi cisterna membrane; part of Golgi cis cisterna
Aspect: cellular component
Evidence codes: IBA biological aspect of ancestor; IDA direct assay; IEA electronic annotation; ISO sequence orthology; ISS sequence or structural similarity

Genes annotated directly (4):
- Atl1 (atlastin GTPase 1): located in, ISS; ISO
- Nsg2 (neuron specific gene family member 2): located in, IDA PMID:7829526
- Slc30a5 (solute carrier family 30 (zinc transporter), member 5): is active in, IBA | located in, ISS; IEA; ISO
- Slc30a7 (solute carrier family 30 (zinc transporter), member 7): is active in, IBA | located in, ISS; ISO; IEA
